Organism: Homo sapiens
Source: Gene Ontology annotations
Aspect: biological process
Evidence codes: IEA electronic annotation; ISS sequence or structural similarity

Genes annotated directly (1):
- EDNRB (endothelin receptor type B): involved in, ISS; IEA

Further genes annotated to more specific terms (1):
BCL11A

GO term: negative regulation of neuron maturation
Any process that stops, prevents, or reduces the frequency, rate or extent of neuron maturation.
Identifier: GO:0014043
Synonyms: down regulation of neuron maturation; down-regulation of neuron maturation; downregulation of neuron maturation
Parent terms: is a regulation of neuron maturation; is a negative regulation of cell maturation
Regulates: negatively regulates neuron maturation
Child terms with annotated genes: negative regulation of neuron remodeling (1)
